ZNF444 (zinc finger protein 444)
Homo sapiens, ChEA3 tissue library, urinary

Content: genes co-expressed with the factor in samples of this tissue

Co-expressed genes (300):
FAAP20, INTS11, TBC1D17, ASPSCR1, DMWD, BRF1, GGA1, TJAP1, SH2B1, MAP2K7, ENDOV, KMT5C, SCAMP4, FAM229A, QTRT1, CDK10, CRTC1, ZNF579, PPP2R3B, APBA3, EMC10, COQ4, SAFB2, DDX51, DENND6B,
ALDH16A1, POLL, CIAO3, ZGLP1, BICRA, SLC26A11, CCDC24, ZFTRAF1, ZNF517, TBC1D10B, FBRSL1, CLDN15, BRICD5, FAM3A, CSNK1D, EXD3, DRD4, DOT1L, INPP5E, RANBP3, ANKS3, GIGYF1, ZNF580, CLBA1, SPPL2B,
PICK1, NUBP2, NELFA, HEXD, ADAMTS13, RFX1, MIER2, ABHD8, FIZ1, RABL6, ZNF865, FLYWCH1, SNX15, ZNF316, ZNF771, DPH1, MZF1, CC2D1A, C19orf25, MGRN1, PPP1R12C, OGFOD3, ABCD4, SNRNP70, ZBTB48,
YJEFN3, PIDD1, CAPN15, MED25, SYMPK, UBALD1, DAZAP1, KLHDC4, PELP1, TXNRD2, WDR90, PTOV1, ANKRD54, RABL2B, TBKBP1, CAPN10, VARS2, IRF2BP1, NSUN5P2, TONSL, BTBD2, SAMD4B, CCDC120, VPS9D1, ATG4B,
CTC-281F24.5, KLHL26, TRIM41, CLASRP, TSC2, SCNN1D, ABHD17A, REX1BD, WDR13, EPN1, MLXIP, SIX5, TSEN54, CSAD, BRAT1, EBF4, UNK, REXO1, ADAT3, ARHGAP39, HSD11B1L, PCED1A, ACTMAP, DMPK, ASB6,
IRF3, TAF1C, CYTH2, NCKAP5L, GET4, DDX39B, MBD3, ZNF764, RNF215, RFNG, FUZ, PIGQ, INO80E, PAK4, SSBP4, VPS4A, WDR83, TCEA2, LRFN3, MIB2, SPRN, ZFPM1, PCSK4, AFG3L1P, RHBDD3,
P4HTM, CBARP, SOX12, TMEM8B, TMEM259, SELENOO, DYRK1B, ZNF787, ZNF358, SLC27A1, PRRT3, TMPRSS9, ADGRL1, HOXD9, CCDC40, PIAS4, CCDC157, APC2, LY6G5B, MVB12A, ADM5, DBF4B, TRPV1, ANO8, DUSP8,
PTMS, OTUB1, TCF7L1, RHPN1, RADIL, CTB-50L17.10, PIN1, YJU2B, PNKP, UNKL, MYO15A, MAP3K10, SAMD11, PUS1, ZNF276, STK25, PROSER3, RHOT2, HMG20B, RBM23, ING5, PHKG2, MARCHF9, GLI4, MAP2K2,
RP11-361M10.3, COG8, MNT, PPP1R37, PLA2G4B, MTG2, HOXB4, MTA1, ULK1, CDAN1, ENKD1, ZNF707, P2RY11, SEMA6C, NEIL1, EGFL8, TAF6L, KCNJ14, SLC22A17, FEM1A, ATAD3B, TMEM240, BAHCC1, KRT8P15, NRTN,
FOXRED1, AKAP8L, AKT2, ARHGAP33, PABPN1, NCAPH2, GNPTG, C1orf35, NTN5, FUS, ZDHHC8BP, FOXP4, CTXN1, RILPL1, PALM, ECHDC2, PACS2, GATD1, IBA57, PTDSS2, NFKBIB, PKN1, SAFB, FGF17, SIN3B,
SPSB3, C2CD4C, STK11, RP4-800G7.2, GRAMD1A, KCNAB3, SHC2, BRSK1, MAU2, MORN1, SEMA4C, PRR36, TUBGCP2, H1-10, MRPL4, C19orf47, ZNF213, DGCR8, PSPN, LRCH4, SSU72, LIN7B, LENG8, GPN2, TMEM120B,
WASH2P, MUTYH, ST3GAL2, PDZD7, CLN6, SCAF1, FAM131A, MED22, GPSM1, RP11-231C14.4, GNB3, NRDE2, CROCC, RING1, TPGS1, BRD4, USF2, MLLT1, CCDC106, DMAP1, FAM193B, KCNN1, C19orf44, NLGN2, TMEM91
